Set: ELF1 20517297 ChIP-Seq JURKAT Human
Species: Homo sapiens
Database: Enrichr library ChEA 2022
Study: PMID:20517297
Set type: target genes near binding peaks of a transcription factor in ChIP experiments
Resource: https://maayanlab.cloud/chea3/

Genes (821):
ZNF518A, ARHGEF18, OR2Y1, PHTF1, SLC16A14, SEH1L, PDCD2L, ZNF428, EGLN2, TSKS, OR2V2, SPAG8, CIT, COPS7A, CST7, LPCAT4, CUL1, TAF12, SLC16A10, ZNF17, ANGPTL7, GLIPR2, ZNF415, MYD88, ACSS2,
LXN, RSF1, AHNAK, SIRPG, RASGRP1, USO1, FCN3, ARHGAP27, MTA2, TST, SIT1, TBX21, RGS10, HOXA13, TMEM218, EHD1, NRSN2, HORMAD2, ID3, ITGA5, ALAS2, ZNF689, CRAT, SPIB, RNF220,
PLEKHJ1, KREMEN2, LNPEP, CNOT3, PGD, ZNF174, ZNF845, WNT10A, SART3, PIGO, CHEK2, TNK2, ZFAND2B, RAB5B, LIN9, CLCF1, HOXB13, TMEM109, PRR14, HRAS, BMP1, CIMAP1A, HSFX2, ZNF432, ICAM1,
PHYHD1, ZNF564, KLRB1, NTSR2, SIGLEC10, EPS15L1, MXI1, TMC7, NSMAF, TAF15, MYH3, LYL1, TLK2, SYNGR3, ISYNA1, ATXN2L, TRIM4, BEST2, ESPNL, KPNA7, MATN4, ZNF251, DCST1, ARL2, MAPK13,
ACER1, GSTO1, FLYWCH1, GTPBP2, SDF4, SEPHS2, TMEM202, SCAF1, PRELP, MYH7B, SLC2A12, TIMM17B, ZNF550, CD34, GAPDH, EXOSC3, ITGAE, KCTD5, GBGT1, SFXN3, RAB26, ZNF582, RPS15, NUMBL, ADRB3,
NDUFA3, CCDC154, MYBPHL, THUMPD3, FBLN5, VSTM2L, TAOK2, LRRC8B, SPNS2, CROCC, PACS1, KCTD13, TNK1, BIN3, PM20D2, SCRT1, NRN1L, XTBD1, KCND1, PLSCR3, FLCN, KRT26, TBC1D24, RERE, ATL3,
JUNB, S100A6, KIF26B, COPS3, FKBP5, INTS1, CTSS, TOR1B, CIDEC, TRAF3, PLVAP, PANX3, RNF175, RNASEH1, ACTR8, VSX2, HYAL1, CHP2, ECT2L, ACOT12, CDK11B, GPSM1, SOD1, TCTA, MNX1,
CUEDC2, HSDL2, CSTB, USP6, SCARF1, AAGAB, FILIP1, WNT3, CFHR1, CEP55, AP1M2, ZNF768, KRT17, HAUS7, KCTD4, S1PR5, SLC25A42, UBE2H, IGFN1, LILRB2, MYH9, HCN2, POP1, TOMM22, EIF3L,
LRRC46, TSG101, ZNF284, KCNC4, RCC1, ANGEL1, NOP2, LOXL2, AURKAIP1, SLURP1, STX10, TEX13B, SDC4, ZBTB7B, JUND, HSPB8, ZDHHC1, CCNL2, MX1, SERTAD1, FOSB, ARMC10, CEACAM18, RDM1, PCDH12,
FADS3, LRRC37A, ATAD2, ACO2, CCDC61, MYLK2, SERPINA3, GTPBP1, EXOSC1, ZC3H12A, POLR1D, HPD, FAM114A1, SPTA1, HRK, VAMP2, TMEM54, MAPK8IP3, CAP1, AKT1S1, HPS5, TRIM64B, SLC38A5, CRYAA, MNDA,
TMBIM1, B3GNT3, AGTPBP1, AP3B2, APC2, HES7, YPEL3, SNRPB, SHE, EPHX1, ZAN, ANAPC1, SEC23B, EIF2AK1, IL31, RNF17, KCNH5, NAA40, CACNB1, RAB11FIP1, LRRC56, PDXP, OR1I1, SDAD1, LCN10,
HOXB8, MLXIP, ARL2BP, SLC25A2, AZI2, FRG2, DCD, STK10, WDR82, PSG11, C1QL4, YJEFN3, TYROBP, DBP, TMC8, PANX1, ARHGEF15, ZNF609, API5, RAB40C, SSBP4, SLC22A7, ARF1, ORAI3, RAD9B,
GPR162, BLOC1S2, ASB17, P4HTM, SYPL2, B4GALT2, EFCAB8, ABI1, SLC22A17, TRIM23, CCDC121, OR4Q3, KBTBD2, IRGQ, ZNF555, ZCCHC7, CUL7, MMP28, SYNM, PSD, TPX2, TOMM5, GGA2, ACBD5, DNAJC8,
TTYH2, WEE1, ASGR1, RUVBL2, MYO9B, TMEM72, HMX2, LRRC8A, BMS1, UBR4, RHOT1, TBK1, OR5A2, WBP2, TOPORS, DPF1, ARL8A, PFKM, DDX52, MUSK, GAS2L1, NAGLU, JPH2, FCGR2C, CD40,
ADO, KRT37, TERF2, FBXO36, GNL3, ZNF527, PRMT7, TGFB2, ZNF787, TFRC, PGLYRP4, CHAF1A, EIF4EBP3, AFM, WDR4, GATA5, PIGM, CCNDBP1, ZFPM1, NKIRAS1, SETD7, COL5A3, BAG1, PEX1, NUP210,
HBA2, WDR11, SERINC2, LILRA4, EAF2, SLCO2B1, UHRF2, HRNR, PHKG1, NLRP11, LRRC55, TRIM65, TYMS, KCNJ13, MAVS, SNPH, MED24, ARHGAP26, AHDC1, ERCC1, ZNFX1, MUC20, MAP1S, S100A7A, KRT222,
PRSS33, UBFD1, NIPAL2, PATE2, CD9, RNASEH2A, MYL12A, TNFRSF1A, CIMAP1D, SIPA1, CAGE1, ANXA4, PHLDB1, UBE2Q1, NONO, ANKLE1, ZNF699, SRF, TMPRSS4, MS4A15, MYO19, DND1, PNPLA6, ODF2, CCDC40,
HSD17B14, CEACAM16, HS3ST6, CLDN7, BTBD2, LRP3, TAAR8, CALB1, STOX2, TSSK6, LMOD1, CYTH2, YWHAE, ZNF34, NKX1-2, PRR7, VPS18, MBD3L5, PELP1, CHRNB2, ZNF764, ECHS1, DCTN1, HNF4A, GIMAP1,
RBM14, CTBP1, IDI1, PAK4, CYGB, DBNDD2, SLC38A3, TAL1, ARRDC2, AQP10, MT1X, PRRG2, PPRC1, TTC36, TSEN34, CFAP144, RHBG, KRT32, VCP, ARCN1, MGAT1, CEACAM6, ANKRD54, ACTL9, AGTRAP,
SPNS3, CD14, NDUFA2, YIPF5, ITGAL, CHERP, LRRC47, KRTCAP3, FMN1, CAPS, BTN3A1, ZNF595, CCS, PPP2R5D, WFDC10B, PRPF3, FAM120C, STK32C, RBX1, SHBG, KCNN1, JMJD8, GTF3C1, TCTN1, FOXF1,
ZNF575, SLC25A38, KRT33A, LYZL6, SPDEF, GPI, PIGQ, GRIK5, PKN1, SOCS1, SGSM2, LAMC1, APCDD1L, RHOT2, GOLGA6B, TAOK3, GNB3, ELL, SEMG2, ZNF135, C1QTNF2, PIGU, ZNF442, ATP2A1, ALOXE3,
CEACAM8, SRRM3, KRT6C, ZNF224, MED1, TNRC6C, SYT12, ESPL1, ZMYND15, APOA1, CDK5R2, STK11, DLG4, ACYP1, ZDHHC6, HDAC6, RNF114, ZNF717, PSG3, D2HGDH, MDM4, SUPV3L1, PARP6, LILRB5, NEFH,
MBD3L2, HPS1, FPR1, BCL2L2, DAND5, MPG, HAPLN4, PRX, TAF1C, VPS33B, PRSS16, FLRT1, HAUS3, TMEM18, APOBEC3A, TDRD12, PDE4A, PPP1R3E, CD1C, INO80, HES5, MAP7D1, RCSD1, SLC43A3, CA7,
CIB4, WFIKKN1, XPO7, PRKAR1B, RNH1, ROBO3, LIN28A, RPL11, LAIR2, PSMB3, ZBTB49, SCPEP1, PROC, ZNF225, GMNN, SPEF1, PPP1CB, CLINT1, CD320, PDCL2, LILRB4, RNASEH2C, RPAIN, TREML2, NACAD,
SLC25A45, NOL6, SCP2, RHBDD2, PDPK1, SH2B1, GNPTG, VDAC3, PLCB2, ZNF578, NDUFS7, ACOT2, CHST3, CDCA8, FAM110C, EML3, ATOX1, ATP6V0E1, RNF123, PDAP1, SLC12A4, THAP3, IP6K2, CTSB, TUBGCP4,
PPP2CB, SLC30A3, CD2BP2, CNGB3, HTR3B, EIF3D, INTS2, PLEC, RAB33A, STT3A, DUSP1, GDF15, COMP, ZMYND12, HPX, OR10A3, B3GNT4, AK1, IL32, DEFB123, XKR3, MBOAT7, LENEP, SLC35B4, ZC3H7A,
GTPBP4, SNX4, DPEP2, CPSF1, SLC25A17, ZNF347, SPTY2D1, FOXE1, KHDRBS1, SAT2, TUSC2, KIAA0753, P2RX7, LAIR1, CES1, OTUB1, ROMO1, ZNF250, MED20, APOL4, CBR3, CCDC117, SLC10A4, GPR55, CPXM1,
SLC30A2, OST4, VWCE, VASN, HRH1, TRAIP, TSPAN16, ZNF7, CHMP1B, XPC, RASSF1, MTMR4, PLCD1, ABHD14B, STAMBP, RTKN, ZSCAN18, PAQR7, ZNF57, RANBP6, PPP1R7, RAB23, RPS19BP1, PSMD13, LENG8,
CLEC14A, IGLON5, LAG3, CCNG1, HCRT, SUV39H2, RNASE11, AGFG2, KATNA1, RAB1A, CD276, ISL2, MEPCE, ZNF800, NAPG, CREM, ZBTB25, SLC39A13, ISG15, TEX261, MEX3D, SLC1A4, HOMEZ, RTL1, FBXL14,
RPS6, UBOX5, SELP, BCAS2, PIP5KL1, SLC6A3, POLK, LCE1A, CBX2, CRTC1, ZNF534, SPEN, METTL6, GNPDA1, COL16A1, GPR108, PROCR, QPRT, CEACAM19, SON, COL9A2, TMT1A, GATAD2A, RBM22, ATP13A1,
RPS16, JRK, INTS4, CUX1, PIGG, GFM1, CCR7, CD5, KRT35, ACP1, SCFD1, ZNF654, SLC11A1, KRT73, RNASE9, PKP1, SNAPC4, USHBP1, BLOC1S1, SASH3, SLC12A1, MYO1C, IAH1, NAA15, FASTKD1,
TCAP, MYL2, CLIP2, SLC7A1, HOXC9, COPZ1, ZNF708, MYO15A, KDM2A, GRPEL2, DPP9, HABP4, GUCA1A, SOAT1, TMEM61, SCN8A, PER1, ZNF12, COQ2, NPPA, TFAP4, AP3D1, ARF4, HSD3B7, MCM8,
GIMAP2, FBXO25, FAM171A2, MAN2B1, KCNN3, PPP2R1B, GHITM, SPN, ZNF200, ACOT7, GNA15, ZNF114, CHRNA4, NAE1, C1QTNF4, SAFB, RPS6KL1, ETFA, CDH5, RNF182, HMG20B
